Transcription factor: RAG1 (recombination activating 1)
Species: Homo sapiens
Database: ChEA3 tissue library, brain
Content: genes co-expressed with the factor in samples of this tissue

Co-expressed genes (300):
RP13-977J11.5, USP8P1, RP11-3B12.4, OR7E148P, ZNF765, CTC-325H20.7, CRYBG1, RP11-20I6.1, OR7E46P, RPL23AP25, ANO1, PSMA2P2, RTL9, RP11-552J9.6, A4GNT, LRRCC1, NDC1, MEIS3P1, INSIG2, DDI2, GPC6, FERP1, ACTG1P19, RP1-317E23.6, NMD3,
PRPF38A, CTA-253N17.1, HAUS3, SLC25A44, RPL7P58, FBXW2, ADGRL4, CTB-96E2.2, ALG6, SUCLA2P1, CTBP2P4, WRN, RAD21, ASB14, RP11-201K10.3, PGBD3, RP11-317G22.2, BNIP3P39, NPY2R, RAP1BP2, RAD17P2, ERI2, RP11-351I21.6, CALM2P3, TMED10P2,
RP11-599B13.8, USO1, RP11-949J7.8, DDX20, KLHL4, YWHAEP7, MEIS3P2, SRPX, CBX3P3, HSPE1-MOB4, BZW1, PPP2R3C, THBS3, STIM2, SPATA7, NLRP3, RP11-485C11.1, NTNG1, C1GALT1C1, GSTP1P1, ACTR6, BNIP3P10, ZNF615, LRP11, USP16,
GAPDHP64, RP11-326A19.5, MEGF11, FAM171B, E2F5, SPATA6, ZIC3, CNOT11, TMEM47, AC083899.3, RP5-1009N12.1, LRRC37A15P, QPCT, TASOR, ANXA2P1, RP11-551L14.8, XPO1, TLCD1, NCOA3, APPBP2, RPL3P13, PCMT1, ADAM9, SIRAL1, RP5-878I13.1,
H2BC19P, SLC16A1, GAB1, RP11-322L17.1, CCPG1, CALCOCO2, UBA6, AC125238.3, DCAF11, RP11-59E19.3, FERMT2, ATF7, ADAMTS16, RP11-219I21.1, GRPR, FBXO36, CYLD, SYPL1, PGAM1P1, KIF20B, ZNF725P, VDAC1P10, FCGR2B, MALT1, PIGH,
RPS21P8, KATNBL1P6, RP11-598P20.3, CTC-398G3.6, NEDD9, POLR3F, AP3M1, TRIB2, NCOA5, MGAT2, RNF123, PPM1M, UBA7, CCDC163, ARSJ, WFDC11, RB1, LRRC8C, C9orf43, SOCS6, GNS, USP28, PPIL3, TJP1, GOSR2,
TMEM170B, TMEM43, REEP5, RAB31, SFXN4, RAB3GAP2, SHLD2P3, AUH, ZNF816, FIBIN, NPM1P39, RP11-588D3.1, ZNF304, RP11-296O14.1, TMEM254, NCAPG2, HLA-J, OR5AC1, TRBV7-4, SLC49A4, OSBPL3, UBE2Q2, SUCLA2, ACER3, GABPA,
ATP5MFP6, NPM1P50, SETD9, CCNG1, HSPA8P6, LYPLAL1, FEZ2, PPP1R13L, PPIAP19, HNRNPCL1, F8A3, IGLV1-51, DCP2, RPL21P1, RP11-83M16.3, LPAR6, STXBP3, CILK1, RSU1, PDE4B, AC114812.10, SOWAHC, ASF1A, XRCC4, TMED10,
GTF2E1, PTGES3, HOPX, SAXO2, DOLK, FZD6, PRUNE1, TMED7, RP11-471B18.1, KAT2B, LAMC1, CYTH3, RAI2, NPHP3-ACAD11, MTMR11, MOB4, AC027682.1, SLC35A5, PSMC1P1, AC008074.1, FAM114A1, HLA-DPA1, CTD-3116E22.6, ARL5A, GRM6,
TEX14, PTN, EXOC5, GTF2H1, MYOCD, NAA40, ACTR2, TMED5, KYAT3, MRM3, SH3D19, CCDC18, CBFB, MRPS10, PHF19, MASTL, RP11-686G8.1, RPS2P32, TMEM87B, RAD18, MARVELD1, PCGF6, COPS5, LSMEM1, UBQLN3,
ZSWIM5P1, CRISPLD1, TG, SRPK2P1, RNF217, RPSAP6, ANXA1, SLC35A1, SEL1L, OSTC, RP11-95M15.2, AC068831.17, MED7, TEX2, PSPHP1, RASSF9, ARHGEF6, TEX30, RHOC, KITLG, DNASE1L3, AC083863.5, ITGB1BP1, IQGAP1, RPL7AP64,
TMCO5B, TPM3P2, SURF4, NDP, RP11-886H22.1, PPM1D, PORCN, ABHD17C, RP11-550F7.1, HSP90B1, ASAP2, NWD2, NPM1P46, ZC3HAV1, RP11-3L10.3, CD44, NUDT11, SDCBP, CDK7P1, SUPT20HL1, SMURF2P1, DCBLD2, RBM12, HSDL2, GOLM2P1
